# PMC10031043__F1

Organism: Homo sapiens
Source: Harmonizome dataset PFOCR Pathway Figure Associations 2024
Set type: pathway
Association: protein-pathway associations extracted from figures in published literature
Measurement: association by literature curation

Maintenance of genome integrity by the late-acting cytoplasmic iron-sulfur assembly (CIA) complex (Pathway Figure Optical Character Recognition, )

Genes (15):
ABCB7, CIAO1, CIAO2B, CIAO3, CISD1, CISD2, DNA2, GLRX3, MMS19, MUTYH, NDOR1, NTHL1, POLE, PRIM2, RTEL1

Study: PMC10031043
Link: https://pfocr.wikipathways.org/figures/PMC10031043__F1.html
